Organism: Homo sapiens
Source: Rat Genome Database disease ontology annotations
Evidence codes: IAGP association of genotype and phenotype

Genes annotated directly (1):
- PRMT7 (protein arginine methyltransferase 7): IAGP from ClinVar; IAGP from OMIM; IAGP from ClinVar PMID:25741868; 1 more

Disease: Short Stature, Brachydactyly, Intellectual Developmental Disability, and Seizures
Identifier: DOID:9002745
Synonyms: PRMT7-RELATED CONDITION; SBIDDS; SHORT STATURE, BRACHYDACTYLY, IMPAIRED INTELLECTUAL DEVELOPMENT, AND SEIZURES; SHORT STATURE-BRACHYDACTYLY-OBESITY-GLOBAL DEVELOPMENTAL DELAY SYNDROME
Parent terms: is a bone development disease; is a intellectual disability; is a visual epilepsy
